negative regulation of transforming growth factor beta receptor signaling pathway (GO:0030512)
Sus scrofa, miEAA, GO Annotations indirect mature

microRNAs (1):
- ssc-miR-199a-5p
